Hemophagocytic lymphohistiocytosis
Homo sapiens, Enrichr library Rare Diseases AutoRIF ARCHS4 Predictions

Set type: genes associated with a disease
Resource: https://amp.pharm.mssm.edu/geneshot/

Genes (200):
ACSL1, ADA2, ADAM8, ADCY7, ADGRE2, ADGRE5, ADORA2A, AKNA, ALOX5, AMPD3, AOAH, AP5B1, APBB1IP, APOBR, APOL3, APOL6, AQP9, ARAP1, ARHGAP25, ARHGAP27, ARHGAP30, ARHGAP4, ARHGAP45, ARHGAP9, ARHGEF1,
ARPC1B, ARRB2, B2M, BCL3, C3AR1, C5AR1, CASP1, CASP4, CCR1, CCR5, CD4, CD48, CD53, CD68, CDC42SE1, CFP, CORO1A, CSF2RB, CSK, CTSS, CTSZ, CYBA, CYTH1, CYTH4, DEF6,
DENND1C, DHX58, DOCK2, DOCK8, DOK3, DPEP2, EFHD2, EHBP1L1, EHD1, ELF4, EMILIN2, EVI2B, FCER1G, FCGR3A, FCGRT, FERMT3, FGR, FMNL1, GBP2, GMIP, GNAI2, GPSM3, GRK2, GRN, HCK,
HCLS1, HK3, HLA-A, HLA-B, HLA-DRB1, HLA-E, ICAM3, IFI30, IKZF1, IL10RA, IL17RA, IL6R, IRF1, IRF5, IRF9, ISG20, ITGAX, LAPTM5, LCP1, LCP2, LGALS9, LILRA6, LILRB1, LILRB2, LILRB3,
LILRB4, LITAF, LRRC25, LSP1, LYN, MAN2B1, MGAT1, MOB3A, MPEG1, MX2, MYD88, MYO1F, MYO1G, MYO9B, NADK, NCF1, NCF1B, NCF1C, NCF2, NCF4, NCKAP1L, NFAM1, NFKB1, NFKB2, NINJ1,
NLRC5, NOD2, NPL, OAS2, OSCAR, PARP10, PARP12, PARP14, PARVG, PIK3AP1, PIK3CD, PIK3R5, PILRA, PLCB2, PLEKHO1, PLEKHO2, PPM1M, PPP1R18, PRKCD, PSTPIP1, PTAFR, PTPN6, PTPRC, RAC2, RASAL3,
RASSF5, RELB, RHOG, RIN3, RNF149, RNF19B, RPS6KA1, SASH3, SBNO2, SECTM1, SELPLG, SH3BP1, SIGLEC1, SIGLEC9, SIPA1, SLC15A3, SLC43A2, SMAP2, SPI1, SQOR, STAT5A, STAT6, STK40, STX11, STXBP2,
SUN2, TAP1, TBXAS1, TCIRG1, TGFB1, THEMIS2, TLR2, TLR4, TLR8, TNFAIP2, TNFAIP8, TNFRSF14, TNFRSF1B, TNIP1, TRAF1, TRIM22, TRIM25, TYMP, TYROBP, UNC93B1, VASP, VAV1, VSIR, WAS, WIPF1
